Disease: discrete subaortic stenosis
Species: Mus musculus
Database: Alliance of Genome Resources disease annotations
Description: A type of constriction that is caused by the presence of a fibrous ring (discrete type) below the AORTIC VALVE, anywhere between the aortic valve and the MITRAL VALVE. It is characterized by restricted outflow from the LEFT VENTRICLE into the AORTA.
Identifier: DOID:5804
Synonyms: discrete subaortic stenoses
Parent terms: is a subvalvular aortic stenosis
Evidence codes: IEA electronic annotation

Associated genes (1):
- Fads2 (fatty acid desaturase 2): implicated via orthology, IEA based on Fads2 (Rno)
